Organism: Homo sapiens
Source: miEAA, NPInter mature

microRNAs (3):
- hsa-miR-199b-5p
- hsa-miR-199a-5p
- hsa-miR-876-5p

microRNA set: RP11-45H22.1
